microRNA set: long-chain acyl-CoA hydrolase activity (GO:0052816)
Species: Homo sapiens
Database: miEAA, GO Annotations indirect mature

microRNAs (10):
hsa-miR-142-5p, hsa-miR-16-5p, hsa-miR-186-5p, hsa-miR-3133, hsa-miR-32-3p, hsa-miR-335-5p, hsa-miR-340-5p, hsa-miR-4311, hsa-miR-492, hsa-miR-5590-3p
